Periodontal Diseases
Homo sapiens, DisGeNET, all sources

UMLS: C0031090
Class: Disease or Syndrome

Score 0.3 or more (2):
CTSC, PON1

Score 0.1 to 0.3 (15):
- IL17A (interleukin 17A)
- IL16 (interleukin 16)
- CD80 (CD80 molecule)
- IL15 (interleukin 15)
- CD40LG (CD40 ligand)
- IL7 (interleukin 7)
- IL24 (interleukin 24)
- IL19 (interleukin 19)
- IL21 (interleukin 21)
- IL1A (interleukin 1 alpha)
- IL1B (interleukin 1 beta)
- IL6 (interleukin 6)
- IL10 (interleukin 10)
- MMP8 (matrix metallopeptidase 8)
- TNF (tumor necrosis factor)

Score below 0.1, mostly text-mined (309):
VDR, NLRP3, CRP, IL4, TLR4, TNFSF11, FN1, IFNG, TNFRSF11B, VEGFA, CD14, PTGS2, CAMP, IL1RN, MMP9, MT-CO2, GCFC2, TREM1, MTCO2P12, ADRB3, ALOX5, DEFB1, F2RL1, IL18, CXCL10,
MPO, STAT1, TGFB1, TLR2, SQSTM1, LRWD1, NAT2, ADM, APOE, CASP9, CAT, CD28, COX8A, CTLA4, EGF, F2R, FGF2, FOXO1, HIF1A, HPD, HSPD1, IBSP, ICAM1, IFI16, IL2RA,
CXCL8, ISG20, LTA, LTF, MMP1, MMP3, NOS3, PLG, PTX3, RARRES2, CCL2, CXCL12, SMPD1, TIMP3, VCAM1, WNT5A, TRIM25, SOCS1, DLK1, CCN6, NR1I2, AGO2, IL37, VSX1, TLR9,
TREM2, FBLIM1, GOPC, SLC52A2, PWAR1, MIR146A, CDKN2B-AS1, AGTR1, AHSG, ALDH2, ALOX15, ALPL, AMY1A, AMY1B, AMY1C, KLK3, AR, AZU1, BCHE, BDNF, BPI, BSG, BTF3P11, CASP1, CASP3,
CASP8, CD19, CD34, CD81, CFTR, CLU, CCR1, CCR5, CRYGD, CSF1, CST2, CTSB, CTSD, CTSK, CTSS, CUX1, ACE, DEFA1, DEFB4A, DMBT1, RCAN1, ECE1, EDN1, EGFR, ELN,
MARK2, ESR1, FBN1, FCGR3A, FCGR3B, FGB, FGF7, FOLR1, FPR1, GEM, GHSR, GIP, GOT1, GRN, GSR, GSTP1, HBB, CFH, HGF, HLA-DQB1, HLA-DRB1, TLX2, TNC, IRF8, IGFBP2,
IGFBP3, IGHA1, IL2, CXCR1, IL12RB2, IL13, IRF1, ITGB2, KIR3DL1, LBP, LGALS9, LYZ, MBL2, MFGE8, MAP3K11, MMP2, MMP13, MT2A, MTNR1B, NFATC1, NFKB1, NFKBIL1, NHS, NOS2, NOTCH1,
PNP, NRAS, OCA2, OTC, P2RX7, SERPINE1, PECAM1, PIN1, PLAU, PLTP, PPARG, HTRA1, REN, S100A2, S100A12, CCL3, CCL7, CCL20, SELE, SELL, SETMAR, SH3BP2, SLC2A1, SLC2A4, SLC6A4,
SLIT3, SNAP25, SOD2, SPG7, SPP1, STAT3, SYK, ADAM17, TRB, TRBV20OR9-2, TGFB3, TH, THRB, TNFRSF1A, TNFRSF1B, CXCR4, DDX39B, RECK, PEA15, IL18R1, HDAC3, MSC, VAMP3, NTN1, AIM2,
CYTIP, PLPPR4, HDAC6, EDIL3, ARPC5, CTDSP2, EBI3, DDX39A, CTDSPL, TLR6, NOD1, GPNMB, CRTAP, SEMA4D, PDPN, DHS, SDS, SLC7A9, WDHD1, PADI2, KDM4B, JMJD6, CAMTA1, SIRT1, ANGPTL2,
PES1, MAPK8IP2, PADI4, TRBV16, TRBV7-9, TRBC1, SETD2, PKN3, DPP7, IL22, TRAT1, FOXP3, GAL, ANGPTL4, HSPA14, IL23A, IL17D, FAM20A, ODAM, SLC52A1, DRAM1, ATF7IP, SLAMF7, CXCL16, NLRC4,
ACE2, TRPV4, NOD2, DHX40, TET1, PPP1R2C, CRACR2A, IL33, DNER, IL17F, MRGPRX2, RBM45, IL34, ESCO2, TMPRSS6, UNC5B, IL27, PCSK9, COPD, FDCSP, IFNL1, BRINP3, SERPINA13P, RTL1, SMIM10L2A,
MIR106B, MIR15A, MIR22, MIR30E, SMIM10L2B, MIR646, DEFA1B, C1R, MIR1226
